# PROTON-TRANSPORTING ATP SYNTHASE COMPLEX

Organism: Homo sapiens
Source: Enrichr library COMPARTMENTS Curated 2025
Set type: proteins located in a subcellular compartment
Resource: https://compartments.jensenlab.org/Search

Genes (17):
- ATP5PB (ATP synthase peripheral stalk-membrane subunit b)
- ATP5MC1 (ATP synthase membrane subunit c locus 1)
- ATP5F1A (ATP synthase F1 subunit alpha)
- ATP5PD (ATP synthase peripheral stalk subunit d)
- ATP5ME (ATP synthase membrane subunit e)
- ATP5F1B (ATP synthase F1 subunit beta)
- ATP5MC2 (ATP synthase membrane subunit c locus 2)
- ATP5F1D (ATP synthase F1 subunit delta)
- ATP5F1C (ATP synthase F1 subunit gamma)
- ATP5F1E (ATP synthase F1 subunit epsilon)
- ATP5PO (ATP synthase peripheral stalk subunit OSCP)
- ATP5PF (ATP synthase peripheral stalk subunit F6)
- ATP5MK (ATP synthase membrane subunit k)
- ATP5MF (ATP synthase membrane subunit f)
- ATP5MC3 (ATP synthase membrane subunit c locus 3)
- ATP5MG (ATP synthase membrane subunit g)
- ATP5MJ (ATP synthase membrane subunit j)
